basolateral plasma membrane
Gallus gallus, Gene Ontology annotations

The region of the plasma membrane that includes the basal end and sides of the cell. Often used in reference to animal polarized epithelial membranes, where the basal membrane is the part attached to the extracellular matrix, or in plant cells, where the basal membrane is defined with respect to the zygotic axis.

Identifier: GO:0016323
Parent terms: is a plasma membrane region; part of basal plasma membrane
Aspect: cellular component
Evidence codes: EXP inferred from experiment; IBA biological aspect of ancestor; IEA electronic annotation; ISS sequence or structural similarity

Genes annotated directly (14):
- ABCC1 (ATP binding cassette subfamily C member 1): is active in, IBA | part of, IEA
- ALPK2 (alpha kinase 2): colocalizes with, IEA
- ANXA1 (annexin A1): located in, IEA; ISS
- ATP7B (ATPase copper transporting beta): colocalizes with, IEA
- BSG (basigin): located in, ISS; IEA
- DIO1 (deiodinase, iodothyronine type I): located in, ISS; IEA
- DSTYK (dual serine/threonine and tyrosine protein kinase): located in, IEA; ISS
- PDZD11 (PDZ domain containing 11): is active in, IBA | located in, ISS
- SLC16A3 (solute carrier family 16 member 3): is active in, IBA | located in, ISS; IEA
- SLC16A8 (solute carrier family 16 member 8): is active in, IBA | located in, EXP PMID:10924129; EXP PMID:7628551; IEA
- SLC35G1 (solute carrier family 35 member G1): is active in, IEA
- SLC46A1 (solute carrier family 46 member 1): is active in, IEA; ISS | located in, IEA; ISS
- SLC4A1 (solute carrier family 4 member 1): is active in, IBA | located in, IEA; ISS
- SLC51A (solute carrier family 51 subunit alpha): is active in, IEA | located in, IEA

Genes annotated directly: located in, IEA (97):
ANK3 ITGA6 AQP2 SLC26A5 SLC29A4 SLC16A2 ERBB4 MYO1A SLC43A3 CLCN2 PLPP3 CDH2 LIN7C SLC39A8 ABCC10 ADCY8 SLC16A12 CTNNB1 SLC5A3 OTOF KCNJ4 LOC427973 LEPR SLC26A7 SLC6A9
EGFR SLC22A2 CD81 MARVELD2 SLC6A6 ERBB3 AJAP1 ANK2 SLC22A7 SCTR DSP IDE NOD1 RHBG TSHR ATP2C2 PKD1 SLC6A13 NEDD9 SLC26A6 SLC7A1 CNNM4 RAB17 SLC43A2 SLC16A10
SLC31A1 LRP1 CALHM1 VANGL2 CDH17 ATP1B1 ITGA3 ATP7A SLC17A5 OSMR KCNQ1 ERBIN SLC30A1 STK39 CNNM2 SLC16A6 SLC22A3 ORAI1 PALM TEK ABCC4 TRPC4 SLC29A1 CADM1 SLC38A1
SLC26A11 B4GALT1 ATP1A1 AQP1 ERBB2 CLDN19 NLRC3 SLC2A9 SLC4A4 SLC41A1 CALHM3 KCNJ16 MSN MLC1 TGFA BEST1 TFRC SLC22A1 LIFR HEPH SLC39A5 LOC416086

Genes annotated directly: is active in, IBA (20):
- ABCC3 (ATP binding cassette subfamily C member 3)
- AQP10 (aquaporin 10)
- AQP7 (aquaporin 7)
- CASK (calcium/calmodulin dependent serine protein kinase)
- CD44 (CD44 molecule)
- CFTR (cystic fibrosis transmembrane conductance regulator)
- LRRC7 (leucine rich repeat containing 7)
- MTTPL (microsomal triglyceride transfer protein-like)
- PDPN (podoplanin)
- SLC10A1 (solute carrier family 10 member 1)
- SLC16A5 (solute carrier family 16 member 5)
- SLCO1A2 (solute carrier organic anion transporter family member 1A2)
- SLCO1B1 (solute carrier organic anion transporter family member 1B1)
- SLCO2A1 (solute carrier organic anion transporter family member 2A1)
- SLCO2B1 (solute carrier organic anion transporter family member 2B1)
- SLCO3A1 (solute carrier organic anion transporter family member 3A1)
- SLCO4A1 (solute carrier organic anion transporter family member 4A1)
- SLCO4C1 (solute carrier organic anion transporter family member 4C1)
- SLCO5A1 (solute carrier organic anion transporter family member 5A1)
- VSIG1 (V-set and immunoglobulin domain containing 1)

Genes annotated directly: is active in, IBA | located in, IEA (25):
A0A8V0ZSH6, ABCC5, ABCC6, AQP3, AQP4, AQP8, BSND, DLG1, EPCAM, RHCG, SCRIB, SLC16A7, SLC19A1, SLC2A1, SLC40A1, SLC4A10, SLC4A11, SLC4A2, SLC4A5, SLC4A7, SLC4A8, SLC4A9, SLCO1B3, SLCO1C1, TSTD1
